Organism: Mus musculus
Source: MSigDB 2026.2.Mm, Mammalian Phenotype Ontology

Members (7):
Acbd5, Tysnd1, Pex10, Peds1, Agmo, Sgms1, Far1

Gene list: MP_ABNORMAL_ETHER_LIPID_LEVEL
anomaly in the amount of lipids in which one or more of the carbon atoms on glycerol is bonded to an alkyl chain via an ether linkage, as opposed to the usual ester linkage
Exact source: MP:0012220
